Term: bone marrow stromal cell
Species: Mus musculus
Database: TISSUES (Jensen lab), knowledge channel; confidence from 1 to 5
Identifier: BTO:0004122
Parent terms: is a stromal cell
Aspect: BrendaTissueOBO

Genes annotated directly (3):
- Sfrp2 (secreted frizzled-related protein 2): confidence 4, UniProtKB-RC
- Stag1 (STAG1 cohesin complex component): confidence 4, UniProtKB-RC
- Tnfsf11 (tumor necrosis factor (ligand) superfamily, member 11): confidence 4, UniProtKB-RC
